GO term: adenylate cyclase-inhibiting serotonin receptor signaling pathway
Species: Danio rerio
Database: Gene Ontology annotations
Description: An adenylate cyclase-inhibiting G protein-coupled receptor signaling pathway initiated by serotonin binding to its receptor, and ending with the regulation of a downstream cellular process.
Identifier: GO:0007198
Synonyms: serotonin receptor, adenylate cyclase inhibiting pathway
Parent terms: is a adenylate cyclase-inhibiting G protein-coupled receptor signaling pathway; is a G protein-coupled serotonin receptor signaling pathway
Aspect: biological process
Evidence codes: IBA biological aspect of ancestor

Genes annotated directly: involved in, IBA (7):
taar19s, htr4, or90b1, si:dkey-247m21.3, htr1fa, htr1aa, or90e2
